Organism: Mus musculus
Source: miEAA, miRWalk GO mature

microRNAs (18):
- mmu-miR-26a-5p
- mmu-miR-301b-3p
- mmu-miR-93-5p
- mmu-miR-324-3p
- mmu-miR-758-3p
- mmu-miR-200c-3p
- mmu-miR-30e-5p
- mmu-miR-34a-5p
- mmu-miR-141-3p
- mmu-miR-429-3p
- mmu-miR-9-5p
- mmu-miR-136-5p
- mmu-miR-140-5p
- mmu-miR-200b-3p
- mmu-miR-200a-3p
- mmu-miR-19b-3p
- mmu-miR-340-5p
- mmu-miR-24-3p

microRNA set: GO0048596 embryonic camera type eye morphogenesis
